GO term: regulation of myeloid progenitor cell differentiation
Species: Sus scrofa
Database: Gene Ontology annotations
Description: Any process that modulates the frequency, rate or extent of myeloid progenitor cell differentiation.
Identifier: GO:1905453
Parent terms: is a regulation of hematopoietic progenitor cell differentiation
Regulates: regulates myeloid progenitor cell differentiation
Child terms with annotated genes: negative regulation of myeloid progenitor cell differentiation (1)
Aspect: biological process
Evidence codes: IEA electronic annotation

Genes annotated directly (1):
- ANKLE1 (ankyrin repeat and LEM domain containing 1): involved in, IEA

Further genes annotated to more specific terms (1):
DPF2
